Organism: Rattus norvegicus
Source: Rat Genome Database disease ontology annotations
Evidence codes: ISO sequence orthology; ISS sequence or structural similarity

Genes annotated directly (1):
- Gas2l2 (growth arrest-specific 2 like 2): ISO from OMIM; ISO from ClinVar PMID:25741868; ISS from MouseDO

Disease: primary ciliary dyskinesia 41
A primary ciliary dyskinesia characterized by hyperkinetic ciliary beat patterns, defects in ciliary orientation, chronic sinusitis, otitis media, and bronchiectasis that has material basis in homozygous or compound heterozygous mutation in the GAS2L2 gene on chromosome 17q12.
Identifier: DOID:0111858
Synonyms: CILD41; GAS2L2-RELATED CONDITION
Parent terms: is a autosomal recessive disease; is a primary ciliary dyskinesia
